Organism: Homo sapiens
Source: Harmonizome dataset Pathway Commons Protein-Protein Interactions
Set type: interacting protein
Association: protein-protein associations from low-throughput or high-throughput protein-protein interaction data
Measurement: association by data aggregation

Genes (467):
ABI1, ABR, ACAP2, ACSF2, ADRM1, AGK, ANAPC7, ANKFY1, ANXA6, ANXA9, AP1S1, AP2A1, AP2A2, AP2B1, AP2M1, AP3B1, AP3D1, AP3M1, AP3S1, APPL2, ARAF, ARAP3, ARCN1, ARF6, ARFGEF1,
ARFGEF2, ARFRP1, ARHGAP1, ARHGAP17, ARHGAP18, ARHGAP8, ARHGEF1, ARHGEF10L, ARHGEF2, ARHGEF26, ARL15, ARL2, ARL5A, ARL6IP1, ARL8B, ATG3, ATP6V0C, ATP6V1A, ATP6V1B2, ATP6V1C2, ATP6V1D, ATP6V1E1, ATP6V1H, ATR, BAIAP2,
BCAP31, BIN1, BLOC1S1, BLOC1S2, BLOC1S4, BNIP1, CAB39, CALM1, CALR, CASK, CDC23, CDC42, CDC42BPB, CDC42BPG, CDC42SE2, CDIPT, CDK1, CDK11A, CDK5, CHEK1, CHMP6, CHP1, CIB1, CISD2, CKAP5,
CLASP2, CLCN7, CLN5, CLPB, CLTA, COG3, COG4, COG5, COPB1, COPB2, COPE, COPZ1, CPLX1, CSNK1D, CSNK2A2, CTSA, CUX1, DCTN2, DGKQ, DIAPH1, DNM1L, DOCK1, DOCK5, DOP1B, DTNBP1,
DUSP3, DYNC1I2, DYNC1LI1, DYNC1LI2, DYNLL1, DYNLRB1, ECSIT, EGFR, EHD1, EHD4, ELMO3, EPB41L2, EPB41L5, EPHB2, ERBB3, ERBIN, ERGIC1, ERGIC2, ERLIN2, EXOC1, EXOC2, EXOC3, EXOC4, EXOC5, EXOC6,
EXOC7, EXOC8, EXPH5, FBXO6, FERMT1, FGD3, FGD4, FIG4, FLII, FNBP1L, GADD45GIP1, GALC, GAPVD1, GBA1, GBF1, GDI2, GM2A, GNA11, GNAQ, GOLGA7, GOLIM4, GOLPH3, GOLPH3L, GOLT1B, GOPC,
GOSR1, GOSR2, GPRC5A, GRTP1, GSK3B, GTPBP1, HAUS1, HAUS3, HAX1, HGS, HIP1, HIP1R, HLA-B, HOOK1, HOOK2, HTT, ILK, IRF9, IST1, ITPK1, JAK1, KHDRBS1, KIF11, KIF5B, KLC1,
KLC2, KLC4, KNTC1, LAMP1, LAMP2, LAMTOR3, LANCL1, LEMD3, LIN7C, LRBA, LSG1, LYN, MAD2L1, MAP1S, MAP2K2, MAP2K3, MAP2K4, MAPK1, MAPK13, MAPK14, MAPK3, MAPK8, MAPKAPK2, MCM2, MOB1B,
MON2, MOSPD2, MTOR, MVB12A, MVP, MYO6, MYOF, NAAA, NAPA, NAPG, NCAPG, NCSTN, NEDD1, NEK6, NEK9, NEU1, NF1, NF2, NIBAN2, NKIRAS2, NRAS, NSF, NUDC, OSBP, OSBPL11,
OSBPL3, OSBPL8, OXSR1, PACSIN2, PCTP, PCYOX1, PDCD4, PDS5A, PDS5B, PDZD8, PGAM5, PHLDA2, PHLDA3, PICK1, PIK3R1, PIK3R4, PITPNA, PITPNM1, PLA2G4A, PLEK2, PLEKHA1, PLEKHF2, PLIN3, PMF1, PPM1B,
PPP1CA, PPP2R1B, PPP2R2A, PPT1, PRKAA1, PRKAB1, PRKAG1, PRKAR2A, PRKDC, PSAP, PSEN1, PTK2, PTK2B, PTP4A1, PTPN1, PTPN6, PTPN9, RAB13, RAB18, RAB1A, RAB1B, RAB20, RAB21, RAB25, RAB2A,
RAB35, RAB3GAP2, RAB43, RAB5A, RAB5B, RAB7A, RAB8A, RAB9A, RABL2A, RAC1, RALA, RALB, RANBP1, RANGAP1, RAP1A, RAP1GDS1, RAP2B, RB1, RBX1, REPS1, RHEB, RHOA, RHOF, RHOG, RHOT1,
RHOT2, RIC8A, RIN1, RINT1, RMND1, ROCK1, RPS6KA1, RPS6KA3, RPS6KA4, RPS6KA5, RRAS, RRAS2, RSU1, RUFY1, SACM1L, SCAMP1, SCAMP2, SCAMP3, SCAMP4, SCARB2, SCFD2, SCYL1, SDF4, SEC22B, SEC31A,
SEC61A1, SEC61B, SEC61G, SEL1L, SELENBP1, SEPTIN10, SEPTIN11, SEPTIN2, SEPTIN7, SEPTIN8, SEPTIN9, SFT2D2, SGK3, SH2D3A, SH3BP1, SH3GL2, SH3GLB1, SH3GLB2, SHD, SIGMAR1, SKP1, SLC30A9, SMAD2, SMAD4, SMC1A,
SMC3, SMC4, SNAP23, SNAP29, SNAPIN, SNF8, SNTB2, SNX1, SNX12, SNX13, SNX14, SNX15, SNX17, SNX2, SNX27, SNX3, SNX4, SNX5, SNX6, SNX7, SNX8, SNX9, SPC25, STAM, STARD7,
STAT1, STAT3, STAT5A, STAT5B, STAT6, STEAP3, STK38, STK39, STOML2, STX12, STX17, STX18, STX3, STX4, STX5, STX7, STXBP2, STXBP3, SYK, SYNJ2BP, TAGLN2, TAOK1, TAOK3, TAP1, TAP2,
TBC1D1, TBC1D10B, TBC1D15, TBC1D17, TBC1D4, TBC1D9B, TELO2, TGFBRAP1, TJP2, TLN1, TM9SF1, TMED1, TNFAIP8, TNK1, TRAPPC3, TRAPPC4, TRAPPC5, TRIM28, TSC1, TSG101, TTC19, TTI1, TUBGCP2, TXLNA, UBC,
UNC93B1, URGCP, USE1, USO1, USP9X, VAC14, VAMP3, VAPA, VAPB, VASP, VPS11, VPS16, VPS18, VPS25, VPS26A, VPS28, VPS29, VPS33A, VPS33B, VPS35, VPS36, VPS37B, VPS39, VPS45, VPS51,
VPS52, VRK1, VTA1, WASH2P, WASHC4, WASHC5, WDFY1, WDFY3, WLS, XPO4, XPO7, XPOT, YIF1A, YKT6, ZFPL1, ZW10, ZWILCH

Gene list: NAGLU
N-acetylglucosaminidase, alpha. This gene encodes an enzyme that degrades heparan sulfate by hydrolysis of terminal N-acetyl-D-glucosamine residues in N-acetyl-alpha-D-glucosaminides. Defects in this gene are the cause of mucopolysaccharidosis type IIIB (MPS-IIIB), also known as Sanfilippo syndrome B. This disease is characterized by the lysosomal accumulation and urinary excretion of heparan sulfate. [provided by RefSeq, Jul 2008] (NCBI Entrez Gene Database, 4669)
Link: http://www.ncbi.nlm.nih.gov/gene/4669
